Gene list: CNA1
Organism: Saccharomyces cerevisiae
Source: YeastEnrichr library PPI Hubs BioGRID 2018
Set type: interaction partners of the named gene

Genes (70):
AHC2, AIM3, ALY1, ALY2, ATC1, ATG13, BMH1, BMH2, BOI2, CAF20, CMD1, CMP2, CNA1, CNB1, CRZ1, DHH1, DIG2, ELM1, FAA4, FRT1, GCN5, GIS2, HCM1, HSC82, HSP82,
INP52, JIP4, KIC1, MKT1, MLF3, MSL1, NUP60, PAN1, PFK2, PRP18, RCN1, RCN2, RGA2, ROD1, RPL4A, RTS1, RTS2, SAY1, SFB3, SGF29, SGF73, SKG3, SKN7, SLM1, SLM2,
SLU7, SMD3, SMI1, SPT7, SPT8, SRP40, SSB2, STB1, STE12, TAF12, TAF5, TAF6, TDA1, TFB6, UBP8, UBX7, UME6, YBR225W, YPL247C, ZRG17
